rescue of stalled ribosome
Homo sapiens, Harmonizome dataset GO Biological Process Annotations 2025

Link: http://amigo.geneontology.org/amigo/term/GO:0072344
Set type: biological process
Association: gene-biological process associations from curated gene annotations
Measurement: association by literature curation

Genes (34):
ABCE1, ANKZF1, ASCC2, ASCC3, CDK5RAP3, DDRGK1, EIF4E2, ELAC1, GCN1, GIGYF2, HBS1L, KLHDC10, LTN1, MRPL58, MTRES1, MTRFR, NEMF, PELO, PTRH1, RACK1, RCHY1, RNF14, RNF25, SAYSD1, SKIC2,
SKIC3, SKIC8, TCF25, TRIP4, TRNT1, UFL1, UFSP2, USP32, ZNF598
